Organism: Mus musculus
Source: singleCellBase
Tissue: Small intestine

Markers, PMID 28686870 (4):
Lgr5, Ascl2, Nfatc3, Nfat5

Cell type: Label-retaining cells (lrcs), Small intestine
Papers: Intestinal Enteroendocrine Lineage Cells Possess Homeostatic and Injury-Inducible Stem Cell Activity
